Gene list: chromosomal part
Species: Homo sapiens
Database: Harmonizome dataset COMPARTMENTS Text-mining Protein Localization Evidence Scores
Description: Any constituent part of a chromosome, a structure composed of a very long molecule of DNA and associated proteins (e.g. histones) that carries hereditary information. (Gene Ontology, GO_0044427)
Set type: cellular component
Association: protein-cellular component associations from automated text-mining of biomedical literature
Measurement: association by text-mining

Genes (2872):
H3-3B, H3-3A, H3-7, H2AC18, H2AC19, H2AC20, H4C6, H4C3, H4C2, H4C1, H4C5, H4C4, H4C12, H4C11, H4C9, H4C8, H4C13, H4C16, H4C15, H4C14, HDAC9, ATM, H2AX, SMARCA4, CD4,
TP53, CTCF, MACROH2A1, H2AB2, H2AB1, H2AC8, H2AC4, H2AZ2, MACROH2A2, RAD51, H2AC11, H2AC17, H2AJ, H2AC14, H2AC7, H2AC12, PCNA, SMARCA2, DNMT3B, HDAC1, AURKB, DNMT1, PARP1, CASP3, TOP1,
MCM7, CHEK1, CENPB, MCM2, CBX5, MECP2, H2BC1, SUV39H1, CENPC, H2BC26, H2BC18, H2BC7, H2BC4, H2BC9, H2BC5, EZH2, CDC6, BRCA1, TERT, KDM1A, CENPE, BUB1B, TERF1, DNTT, RAD52,
SMC3, RAD21, RFC1, ATR, CENPS, RFC5, BUB1, RFC3, RFC4, CDC45, HDAC2, PRKDC, RFC2, KAT2B, PTMS, MRE11, WRN, CBX3, BAX, DNASE1, DNMT3A, PRC1, INCENP, ESR1, CDT1,
MARS1, HMGB3, HDAC3, HMGB2, RAD18, ANXA5, ATRX, HMGB1, ESPL1, MLH1, POT1, MUS81, CDC7, SETD1A, CHD1, RAD50, CREBBP, NR3C1, SMARCA5, CDK1, MDC1, BRD4, CENPA, NDC80, BRCA2,
SMARCA1, TOPBP1, NIPBL, TINF2, CDKN2A, MYC, PLK1, MYB, SETD2, LIG1, RPA2, SYCP3, BANF1, CDKN1A, SETDB1, TRIM21, NANOG, CDK2, FANCD2, CLSPN, SPO11, FOXA1, AR, H2AZ1, XPA,
HMGN1, ASXL1, CENPF, MCM4, HRAS, CDC20, SGO1, TOP3A, SATB1, PSIP1, PRM1, RNF8, BUB3, RAD9A, H3C13, H3C14, H3C15, SIRT1, RAD17, MCM3, CENPH, ZW10, STN1, GMNN, LGALS4,
CCR5, EP300, UHRF1, SMARCB1, PTER, RNF168, BIRC5, DBF4, BMI1, MMUT, POLH, SUPT6H, HSPA4, KAT5, ERBB2, H1-1, DNAH8, CHAF1A, DNA2, FEN1, ERVW-1, XPC, LIG4, EXO1, RB1,
JUN, H1-2, ERCC4, FANCM, BRD2, PGR, CREB1, ATRIP, IGF2, REV1, SIRT6, SRY, NFIC, TBP, POLI, WDHD1, ESCO1, LMNA, H1-0, MCM10, HMGN2, CD34, SIN3A, SMARCAL1, CASP9,
HUS1, PIWIL1, RCOR1, WAPL, KNL1, DEK, YY1, CTCFL, RPA1, HJURP, NFIX, LBR, KAT2A, H1-5, FOS, KDM6A, GTF3C1, DICER1, SMC5, DHFR, SYCP1, MGAM, NUF2, SUZ12, SMARCC1,
NFIB, TRIM28, DOT1L, NF1, H1-4, CSN1S1, CENPT, SMC2, PRM2, HBG2, SIRT2, RBBP4, CCND1, RUNX1, WDR5, PRKN, EMD, HNMT, H1-3, DAXX, H3-5, TIPIN, SMC1A, KDM6B, EP400,
CASP8, MSH2, DNMT3L, RMI1, NFIA, AIFM1, KAT7, KMT2B, GATA2, TAT, LIG3, PARG, TNF, APOBEC3G, SSRP1, RPS6KA5, KDM4A, PRIM1, TNP2, ASF1A, CARM1, HDAC4, KLF1, TAL1, BCL6,
STAG2, XRCC6, NFE2, GTF2B, HMGA1, DDB1, BCL2L1, HLCS, SERPINA6, ARID1A, SPTB, ING1, ZKSCAN7, CDCA8, DDB2, ZWINT, CCNB1, IL2, ME3, PTPA, TERF2, DTL, RNF20, GINS4, GATA3,
HBZ, MYOD1, KDM5C, SPTA1, ATAD5, JARID2, FBXO17, NUMA1, MCM8, TET2, XRCC1, HMGA2, HBB, SARS1, FANCI, ZWILCH, DUX4L6, AICDA, SRCAP, EHMT1, GLB1, UBTF, KMT5B, SUV39H2, KMT2A,
SOX2, DUX4L8, EED, TAF8, HNRNPC, KRAS, AKT1, BCL2, SLX4, HDAC8, TNP1, CHD4, SP100, MIS12, MEN1, SIRT7, HNRNPDL, H3C6, H3C3, H3C10, ERCC1, MTA1, STAG3, MCM5, KLF4,
HOXA9, MCM6, RECQL4, HLTF, BRIP1, UIMC1, UBE2N, NUCLEOLIN, PBRM1, REST, SMARCC2, CBX1, MDM2, SLBP, TOP2A, HDAC5, CD5, CARD17P, SMC6, BLM, H3C1, PGK1, ING3, BRD3, MSL2,
NCOR1, PARP2, BRDT, NCAM1, UNG, CDK9, ASH2L, ING2, KMT5C, BPTF, E2F4, FASLG, RAG2, SMC1B, PTTG1, PRMT1, ERCC5, KDM5B, KLK3, CHD3, PIM2, ERCC6L, RING1, HAT1, KDM5A,
SMARCE1, TOP2B, NRAS, TNKS, HNRNPU, TRRAP, REV3L, MMP11, PAX5, AFP, LMNB1, SGO2, KIF2C, ETS1, KDM4B, POLL, PADI4, PRMT2, PRMT5, SPC24, SUPT5H, AGO2, USF1, TICAM2, ALB,
POU5F1, CENPV, RECQL, INS, SRC, SUMO2, SET, VDR, EME1, PIM1, DKC1, TRIM24, RAD54B, CASK, BAZ1A, NOTCH1, PCGF2, SPI1, CD7, SRSF1, UBE2H, RECQL5, FBLL1, GATA4, DCTN1,
CDC25A, MNX1, CUL4A, ESCO2, SNRPN, SUMO3, EHMT2, SNRNP70, SYP, MSH4, H1-6, ACTL6A, CENPU, PAX2, XRCC3, LYZ, RELA, CD79A, ORC3, EMC10, FUT3, STRA13, ACOT1, HMGN5, SIRT4,
SIRT5, RNASE1, GH1, SYCP2, PHC1, CDCA5, RO60, MBD2, LMNB2, CSF2, NPRL3, KDM4C, BAZ2A, SPC25, CDKN1C, HOXD9, CIITA, MRC1, HSP90AA1, TPX2, CETN1, CENPN, EGR1, ENO2, RUVBL2,
UBE2V2, BCR, SKA1, ALPG, BCL11A, ALPP, ALPL, KDM2A, GADD45A, CDC14A, IFNG, BAZ1B, TGFB1, TIMELESS, MSL3, XRCC4, H1-10, BDP1, UTF1, CHD8, PIM3, RAG1, H1-8, IDH1, CBX2,
IFNB1, HNF4A, SUPT4H1, DDX11L8, RAD23B, IFNA1, SIRT3, SOD2, NPM1, LMO2, HBE1, LRWD1, DDX19B, NCAPD3, SP1, SETD7, POLM, STAT3, DDX11, H3C2, H3C7, H3C8, H3C4, H3C12, H3C11,
CASP6, HORMAD1, RNASEH2A, USP1, SMYD3, ZNF35, FMR1, CSF1R, CLEC10A, HSF1, CENPW, E2F6, CBX8, SKP1, DNASE1L3, MSH6, RTF1, TADA2A, RASSF1, CAT, SRSF2, PALB2, TBX21, SIN3B, ERCC2,
RPA3, AHCTF1, TET1, POU5F1B, GEN1, GFI1, RREB1, HELLS, FOXP3, SAFB, CD19, SUMO1, DSCC1, PRDM2, PIF1, RAN, YEATS4, SALL4, IL6, BANP, TRAC, AKAP8, MECOM, LEMD3, FOXA2,
TLR9, RUNX2, ELP3, GTF3A, EBF1, NGF, OGT, MYOG, CXXC1, HMGN3, FOXM1, SMC4, ASF1B, EGFR, SKA3, KDM3A, CKAP5, MBD4, KDM4D, CENPQ, STAT1, SLK, IL1B, BTAF1, HNRNPA1,
FANCA, XPO1, SALL1, BCAS2, FAAP24, PRDM9, ERV3-1, DLGAP5, ARID1B, SSB, H1-7, ACTG1, AASDHPPT, CHD7, TENT4A, ABL1, AURKC, PAX6, PPARG, ING5, ZNF629, ZNF569, ZNF763, ZNF501, NSD2,
NUP107, CDA, KIF4A, IGF1, ZNF44, GSTA4, KAT6A, MYCN, MYEF2, ZNF135, CHD6, APRT, TTF1, CDK4, HLA-A, RARA, BCL6B, GSTA1, HSPB8, WDR20, GSTA3, KIF11, GSTA2, TMC6, KLF10,
IRF1, ACTB, HDAC6, KMT2E, PML, CLOCK, RANBP2, RNF2, SERPINB1, GZMB, THBS4, CDKN2B, TCF3, CTC1, ACIN1, ZNF436, ENDOG, DMWD, REC8, TFPI, CASP7, GTF2I, SOX9, DPY30, NCAPD2,
NHP2, CETN2, MAD2L1, TAF3, CENPL, HCFC1, CSNK2B, SYCE1, TYMS, RCC1, KDM1B, MBD1, DUT, SATB2, NOP10, PHRF1, CBX7, RET, NASP, BTD, JDP2, SRF, ADA, SHPRH, AURKA,
FOSL1, IL4, MTA2, FOXG1, KAT8, LEF1, CRLF1, HLA-C, PTEN, RNF40, TMPRSS2, DEFB1, APCS, EMSY, ACP3, MGMT, CD68, NUP98, TNFSF10, ZRANB3, NPM3, ING4, MAF, RBL2, ISYNA1,
YARS1, STAT6, ASXL2, CDX2, JAK2, SIX5, RBBP5, REL, NABP2, HINFP, CCNA2, MCPH1, CYP1A1, TSPO, KDM2B, FANCL, GAPDH, VRK1, BDNF, CDK8, MEIS1, RMI2, ZFPM1, CBX6, STAG1,
TUBA1A, BBOX1, EWSR1, DMC1, BCL11B, CDH1, KNTC1, RBPJ, CD38, NSMCE2, FLT3, NCOA1, ADH1A, PTPRC, SETD1B, DNASE2, NEK2, DPPA2, HDAC11, MPO, NFYA, HLA-DRB1, SSBP1, CBX4, RNASEH1,
IL3, CCNT1, PDGFB, KIF18A, SYCE2, DFFB, NAP1L1, CDYL, POLR2A, TG, APPL1, MSH5, ZNF33A, HBA2, UBE3A, HSPA2, MORF4, RARS1, PRMT6, UBE2B, RNF4, HLA-B, CASP2, CHD2, FGF4,
UBN1, RYBP, FAN1, TMEM154, RUNX3, WIPF2, MAPK14, GATA6, STRA8, AGO1, HFM1, IL2RA, L3MBTL2, MCMBP, PHF13, RANGAP1, ZFY, FXN, RGPD3, HOXB9, POLB, TP53BP1, CUX1, MMP10, SMARCD2,
ZNF37A, HBA1, NPM2, MNT, ATAD2, RAI1, FRG1, DPPA4, PURB, BARD1, NCOR2, H1-9P, ITIH3, FRG2B, FRG2, ZFP57, BAP1, HBD, DMAP1, HNF1A, MCM9, TSPY3, TSPY10, CHGA, PIAS1,
APAF1, CECR2, CTR9, TBX5, ASPH, MKI67, AHR, PBX1, NBN, NUTM1, RPA4, PLK2, CDK6, THRA, NSMF, PAX3, RELB, AGER, IL33, PLAT, HORMAD2, ENY2, NKX2-1, FANCC, KIF2A,
GFI1B, SKA2, GLYATL1, BRPF1, MTR, SMARCAD1, CFI, SAP30, ETS2, CBFA2T3, GATA1, MEF2C, NPAT, TERF2IP, MITF, NFYB, IDH2, SLC6A7, PRF1, RBBP8, PINX1, SLC5A5, MN1, CDC25C, DDX5,
POLD1, WT1, CDK7, HDAC10, FLI1, BCKDHB, DLX5, TDG, TICRR, ATF3, GLI1, FGF2, ORC5, PRL, LDB3, TACC3, SUDS3, ZBTB16, MEAF6, ZNF33B, SGF29, KIF15, COIL, HOXB8, WEE1,
SPRTN, TFF1, TET3, ARID2, RFX1, MLH3, NUP153, TLE4, OGG1, STAT5A, CUL4B, NSL1, SP6, CDC73, TPR, RUNX1T1, BGLAP, GPR162, GPX1, MUTYH, TNKS2, FOXP2, KIF2B, CALM2, CALM3,
TLK1, CALM1, NFKBIA, DCTN2, SUN1, BRD1, HBP1, IRF4, PTGS2, HERC2, TEX12, SHH, OR6C3, GPX4, F2, UBE2A, MTBP, RTEL1, MLLT1, POU2F1, HDLBP, KRT20, TAF1L, NES, DCAF1,
SLURP1, GABRB3, PHB2, CTBP1, CR1, THRSP, SPAG5, PAX7, SPSB3, POLD3, JAG2, SMYD2, CRP, MSH3, CCND2, PCLAF, H2BW1, NCOA2, ZNF217, FHIT, DPPA3, EVI2A, SPDL1, POGZ, TFE3,
MAPT, PRDM14, THAP11, ERVFRD-1, TOX3, TSPY1, HOXB1, PHF10, GTF2H4, ZNF222, RARB, CDY2A, SERPINH1, HABP2, IL7, GCG, MACROD2, HDAC7, PHF12, EDNRB, USP7, IL24, H3-4, THY1, BTK,
OR4Q3, NSD3, P3H4, HOXB4, MAD2L1P1, ACKR1, THAP7, GPX5, AIRE, TREX2, MYF5, HIF1A, HIRA, CDAN1, SMG1, HDGFL2, CCL2, LDB1, TDP1, VEZF1, MYBL2, OR1J2, APOBEC3B, PDS5B, EPOR,
PGM1, PPP4C, SEPSECS, PIAS4, JCHAIN, LGALS1, PARP3, OTX2, PCNT, PYGO2, TFCP2, CDKN1B, SERPINB6, MMS22L, BCOR, SMG6, CHD5, DIO3, GFAP, PDS5A, TLX1, KLF11, ALLC, CREM, VEGFA,
MAPK8, MAP4, AKAP8L, CLASP1, HIRIP3, FLVCR2, HOXB5, NEUROD1, USF2, ICAM1, PROM1, ABCB1, TECRL, CD33, ASH1L, MYSM1, TLE1, PRM3, SFMBT1, PPM1D, ASCL1, MAP2, SMAD3, TCF7L2, HOXD1,
MND1, KMT5A, ZMYND11, SMARCD3, PHF8, OTUB1, ESR2, HSPG2, TFAP2A, RHOA, ATXN7, PIWIL2, ORC2, HELB, SETMAR, CLIP1, HSD17B10, B3GAT1, PPIA, XRCC2, PLA2G2A, KCNQ1, CFTR, TRIP13, SKP2,
BCCIP, RDM1, DECR1, EGLN2, MPEG1, TNPO3, IGH, MAU2, MYOCD, NCOA3, DBT, ZNF331, BOLL, RBMY1A1, ISG20, TYR, EZH1, TLR7, APOBEC3H, NFAT5, CDH4, DPF1, OLIG2, CSH2, METTL13,
ZNF143, POMC, TMEM11, TAF1, STAT4, BMP4, CCNC, CDV3, TONSL, GP2, SS18, NUSAP1, SMARCD1, ODC1, NPTN, BAHD1, ZFX, CSN2, PTH, GSTM1, CHRNB1, TRIM26, NCAPH2, KRT18, BACH2,
IKZF1, CYP27B1, G6PD, F8, MX1, FES, DSN1, SIX3, GALK1, SKIC8, APOBEC3F, RAD51C, PIN1, CHTF8, NR2F2, SOX4, DNAH1, SST, BRD9, USP16, PITX2, GABRA5, FGF1, CR2, WNT10A,
GUSB, ILF3, ITGA2, APEH, GNRH1, TRIM33, IL10, DLK1, ITGAM, FOSB, BCL7A, IGF2R, PTGDR, SUMF2, DROSHA, CDY1B, APOBEC3C, PHF1, PHF3, DFFA, CXCL12, HIPK1, ISG15, MAF1, CALCA,
INTS1, TBX1, SMAD2, PPP1CC, MAT2A, PLOD1, FOXO1, MSX1, ANKLE1, NOG, DUX4L9, ZXDB, DRC5, STAT5B, EME2, CXCR4, CDX1, PIAS2, PAFAH1B1, SPATA22, RCOR2, HMG20B, RAD51D, CDC5L, CD69,
PRR14, HSF2, ACR, BST2, JADE1, BECN1, FUT4, SLC2A3, COPS2, ZBTB24, PPP2CA, TLE5, NPB, MTAP, CNTLN, FN1, UVSSA, E2F1, TADA3, MIR223, CIZ1, KDM3B, PDGFRB, IFI16, CYP7A1,
ZNF25, TBL1XR1, ORC4, SIK1, CD44, HOXA6, ATF7IP, PMS1, CD79B, TOX4, ADNP, HUWE1, CIB1, HSPE1, CSNK2A1, ZHX2, MMP9, RNASEL, CBS, NKX3-1, EOMES, CXCL8, SUPT16H, FOXO3, BIRC3,
GBP2, HLA-DQA1, KITLG, ARHGEF1, E2F3, CTBP2, NTHL1, CDC27, SERTAD3, SFN, HTN3, PPP4R2, CCNA1, GGT1, SUGT1, DAPK1, BCAS3, SENP7, RAD54L, LRBA, SGPL1, HNRNPM, TPO, WDR82, HPRT1,
CDYL2, LCK, NDN, FBXW4, MIR17, SETD3, SETD6, OR5AC2, CD40LG, CCL3, HAUS6, KLF2, OR6C2, IL9R, CARTPT, HOXA5, ZMIZ1, MED1, PLG, GPR132, HNRNPK, IL20RB, KRT7, TAF15, JUND,
NKX2-5, SHOX, ORC1, MAD2L2, IL7R, ARPP21, WWOX, HLA-E, STK38, SHBG, NEUROG3, USP3, CHRAC1, MUM1, SLC5A6, BTNL2, LALBA, ETV6, DIAPH2, NEDD1, SMAD4, MEF2A, FRAT1, CDK19, ZXDA,
ANP32E, PCGF1, KLF6, AFF2, NCAPG2, LARGE1, PSMD7, ZBTB7B, NFATC1, NSG2, SGK2, TWNK, TRIM10, NRIP1, CPEB1, ZNF10, ZMYM3, HNRNPA3, GPS2, ALK, ERCC3, BRD7, SSU72, PHF19, PELP1,
YBX1, APOBEC3D, NR5A1, LAX1, HMOX1, NUPR1, CLPX, UMODL1, PPP1CA, SOX11, LEO1, CGGBP1, MYCL, ID2, HOXA10, IRF8, TIA1, DDIT3, JMJD6, HELQ, GPR148, IFNA21, HTR1E, IRX6, CUL3,
FOXK2, RORC, ZNF382, XPR1, CEBPD, BCL9, ARG2, RNF169, HSP90AB1, PRG3, TCF7, TRIM15, PEG3, TLR4, PRKCH, IGF1R, PHC3, TBX3, KLF3, HOXD13, LARS1, CARS1, PPP1CB, PLAGL1, MIS18BP1,
CD58, HMBS, FGF19, ECEL1, MTOR, WARS1, LOX, NR0B2, PLK4, CD276, CSDE1, PROS1, NAP1L2, PHF21A, DNAJC2, CTSC, BCL7C, IWS1, CNTN2, XIAP, MIR191, SENP6, BACE1, CKS2, NRL,
PRPF19, CXCL10, GAD1, PRKD3, CYP2B6, XAB2, CEBPB, RPS6KA3, ACD, SOX1, CKAP2, C4A, ONECUT1, TXN, CTSB, PPP2CB, MEF2D, APP, CFAP20, NEIL1, TGFBR2, AMD1, DYRK1A, TPPP2, HIC1,
DAD1, MIB1, GPC3, DLX6, AGO4, BCL2L11, KIF20A, AHI1, EGLN3, RGMB, KDM7A, LEP, CCNG1, CHEK2, PSMB1, F9, LHX2, NUP93, IGF2BP1, ELF5, ELANE, OR10A4, UPRT, PHF23, MMP2,
ZMPSTE24, GSTP1, SERTAD1, PIK3CA, FZR1, HMG20A, MAGEA3, RANBP1, TAGLN, UBE2I, HLA-DQB1, PSCA, APOH, PIDD1, CD46, CRYBA1, TRH, CD86, CNN1, EN1, RSPO1, KIN, TTK, ASZ1, PPP3CB,
TH, MAP4K5, IFNA2, PRMT8, BBC3, TNFRSF1A, IGKV3-20, MXI1, CRX, MCAT, PRTN3, VCP, BRWD1, PRMT7, DNPH1, RAE1, SRPK1, GDF15, POLR3GL, FGFR2, NUFIP1, PPP1R7, C9orf78, APTX, USB1,
RLIM, ZNF827, MTRF1, RFWD3, SSBP3, ZSCAN4, PPAN, TRIP6, PSG8, PRPH, HIPK3, RPAIN, CSNK1D, WDR83, HLA-DPB1, LPP, NABP1, SINHCAF, HMBOX1, SAP18, ANXA2, USP22, RPAP1, MAP2K5, RRH,
GNL3, KCTD5, LRPAP1, ACTR8, HSPBP1, ZC3H12D, TPSG1, OR13H1, SPAG11A, KLHL7, AIFM3, GNL3L, RNASEH2B, CLEC3B, OR10R2, DNAH14, DNAH12, DYNC1H1, SPAG11B, BLOC1S4, DDX39A, MAPK7, DNAH5, SAXO6, TTI1,
POLR1G, SFR1, SWI5, SUB1, RRS1, DTYMK, FRMD6, ACTR3B, SLC71A1, DNAH9, GPI, TECR, IGF2BP2, CHORDC1, TEX11, POLA1, TELO2, MAML1, RNF212, PDCL2, EIF3A, ZFP62, PSMD14, INO80C, CCNB1IP1,
TAF9, ZNF106, SLX4IP, ISCA2, ASAP2, GDF6, ACTR6, ZNF77, TCTA, A2M, SMN1, DHH, POLN, IL17C, GCM1, MRI1, NOCT, PGK2, CHRNE, SIAH2, ALKBH1, SLC35B4, RBFOX2, JAKMIP1, SNW1,
MXD1, ITM2B, MPG, UPF1, SLC35B3, IGHV3-30, PPAT, DCLK3, USH1G, UBN2, UBR2, SEH1L, TSGA10, BHLHE22, SMN2, PIR, SLC39A4, FKBP2, NFRKB, FBXO44, SSBP2, ATPAF1, FUBP3, FETUB, PHGDH,
NR3C2, TBX2, DOCK11, DEFB127, APEX2, SUCO, ZNF83, NANS, TRIM66, IGF2BP3, BEGAIN, ATF1, TFR2, SLC39A2, NEIL2, RNF31, GGA2, DAZL, KLHL12, EPC1, PLRG1, NPPA, UBR5, NBPF10, SETX,
CPSF3, FAM20C, PGD, HAUS3, RAX, NLRP5, CAND1, PITX1, ZNF346, PTPN13, MCRS1, TMED5, SIAH1, SEC16A, ZNF148, ATF7IP2, CFB, MYNN, LIN52, ZNF207, FBN2, CNOT1, TRIM17, STC1, PSMD13,
SEC16B, GINS2, PIK3CG, NMUR2, TPP1, ATF2, MIR203A, CALR, KLHL22, VPS72, BOD1, MAD1L1, GAPDHS, POLK, ACYP2, ACYP1, UBE2G1, SBK1, ZNF99, FAM9B, FAM9A, CLASP2, CDC23, CHRM3, NXN,
CIB3, NEGR1, OXTR, NKX1-1, OGA, TOX, RBPMS2, RBM5, ATP5ME, CD52, APEX1, DIDO1, DYNLT3, CTTNBP2, HMX3, ZNF354A, FAM9C, RDH5, MSLN, PARVA, ITFG1, CDC16, FGD1, PER2, AGA,
OPLAH, FSIP1, PRKACB, XDH, UBE2G2, MCC, MFSD2A, CPNE1, POLE, NCAPG, SHCBP1, OPA3, CHAMP1, WDR11, ADA2, SPEG, CHTF18, RPL30, DDX12P, SPSB4, SON, TECTA, TRIM61, TRAF3, HNRNPL,
P3H1, TSLIG3A, CCDC22, HNRNPUL1, CCDC93, SYCP2L, RPL23, SERPINB11, SP140, AGGF1, CHRM2, CNTNAP3, HP1BP3, CEP126, ATAD3C, S100A12, ZNF397, ADH6, TESC, LCT, MEI1, ADSL, CCL15, NUDCD2, KIFBP,
USP5, PCSK7, CD2, LBP, LBX2, ZNF830, CASQ1, SLC50A1, ALKBH4, DDC, CASQ2, TMPRSS15, TIMM8B, SRL, RPAP3, NUP37, NMS, MAP3K12, HOXA13, CXADR, BATF, ADAT2, SSNA1, TRDN, EN2,
KIF23, HES4, DCUN1D1, PPP1R10, SPRY1, OAS3, IER3IP1, ZC3HAV1, PAX9, PASK, GPR62, USE1, ILF2, PORCN, KIF22, JPT1, COPZ1, CAV2, GPT, RETREG1, CFD, CYB5R3, NECTIN1, RPL39, CHCHD7,
STK39, CHM, APC, CLGN, TPH1, RGPD1, CREB5, BNC2, USP9X, GFER, ZBTB33, RICTOR, GP5, TCEA1, GPR75, CAND2, IVL, ZNF668, GTSF1, MYBL1, TUBGCP3, STS, RBMY1F, NUP43, CEP72,
NUDT2, CEP57, HSPA1B, NXPE2, TSPAN10, FGF10, NAA50, SETDB2, FAM120C, UBA2, SULT2B1, PTGS1, SEC13, MCRIP2, BPI, SPATC1, QPCT, NUP133, ZNF248, RBP3, CBFB, CCKBR, SHKBP1, TRIM36, KRIT1,
PAOX, NXPE4, IFT38, FANCF, TOM1, MAP7D3, PAF1, NDEL1, CPSF6, H2BC21, FOLH1, NUDCD3, RRM2, RBMY1J, WFDC5, MTM1, ITGAL, PNLIP, TEN1, GAR1, DCANP1, UBA7, NECTIN4, MLPH, KLHL13,
WDR48, ZNF274, MAP3K5, MEX3D, KLHL9, NOVA1, NPLOC4, HMMR, DNAJA2, EFNA5, CD53, RHOT2, SEC24B, TAF7, NAP1L4, STAC, GDF9, GZF1, PEBP1, INTS3, RLBP1, ZRSR2, PFKL, ACADS, SBF1,
UBA6, CYP3A7, ASCL2, VAX1, INIP, TCFL5, CHST14, MTHFS, GDE1, EIF4A3, MAGOHB, EVI5, FLT3LG, MAGOH, TEX14, CSNK2A2, NEK1, TIMM50, LRIG2, RAP1B, TSHR, KAT14, NARS1, SALL3, HMGCR,
GPANK1, MGME1, RACGAP1, ORC6, TLE3, CWC15, FBXW7, TERB1, TPI1, SERPINB3, IRS1, RCN3, SIX6, APPBP2, POLG2, MIR186, CLPTM1L, KRT19, ZNF160, NYX, GABRA1, TAMALIN, LARGE2, SAE1, ZFP1,
TOMM70, NKX2-2, BAGE2, PLAU, CABLES1, HSPA1L, TRIT1, MIR210, CAMKV, IRF2, DERA, UNC5A, AQP5, ATP2B1, RBM10, GHRH, RCN1, KIFAP3, COX6A2, SLC17A5, SUPT20H, MYRF, IL16, MAN2C1, FOXL2,
IL5RA, NEB, TRPM5, HOXD4, ACE, DPF3, MAGEA1, ADRM1, BAALC, NDUFA3, ELF4, TGM6, MED26, KPNA6, LINS1, OCM, GCOM1, CPSF1, ZKSCAN8, ZRSR2P1, SMIM7, LTV1, TNFRSF11A, NCOA4, PRIMPOL,
ATXN10, OCM2, TRIM5, CCR3, MMP15, ASPM, FPR1, GLYAT, BIN2, MDN1, EML1, UCHL3, TLK2, GML, ESD, CBR1, DDX21, RIF1, FST, TEP1, CINP, ALDH2, KRTAP9-3, SPANXA1, SPANXA2,
MORF4L2, WNT10B, CLPTM1, MFRP, DCC, H2AC1, RBL1, KRT8, CACNA1F, ZNF703, SLC2A4, WNT7A, SPHAR, SAMHD1, ROM1, MTRR, NXPH3, NEIL3, ZBTB38, IGHM, RPS5, SYNM, SPIN2A, PPM1E, PLA2G6,
UNCX, IFNL3, CDK10, TSBP1, TIGD3, MRPS18B, ZNF320, CFAP92, PPP1R18, RAI2, GLI4, UGCG, ZSCAN16, WNT2, IGLL1, ANXA1, UBD, IGLV6-57, UBIAD1, INE1, NIPA2, CACNA1S, PABPN1, OGFR, KCTD13,
IQCN, ILRUN, GPR27, OR4N4, ARMC12, ZBTB21, MPHOSPH8, FGFR1, MT1H, VBP1, DKK4, SDF4, MBP, WNT11, ZNF211, OIP5, UHRF2, MYL4, PRDM15, DLX1, CLEC3A, KIF3B, KISS1, EPO, RPL15,
LSS, CCL3L1, CCL22, PSMC3IP, DTNA, CACNA1H, SRRT, PDCD2, SELENOI, ZFP42, CLEC2B, CLCN2, ZNF384, DBF4B, LMAN1, DEFB106B, NOL3, PXK, ZBTB14, LGSN, DCLRE1A, HSD3B1, KRTAP13-3, KRTAP6-2, SLC16A7,
NDRG1, ZP3, PSG11, SNRPA, CLPP, GAGE12F, EIF4E, RABEP1, FSCN1, GAGE12I, IL2RG, KHDRBS1, VIPR1, FCGR1BP, KATNIP, ZMIZ2, SYTL3, ALDOB, FMN1, SPACA1, ACP1, DES, IARS1, PCDH11Y, TPTE,
ANXA6, FBH1, PCDH11X, RXRG, FOXN1, SIM2, ACTG2, PROCR, OTC, JOSD1, MTHFR, USP9Y, GIN1, DCAF4, CACNA2D1, RCOR3, MAP3K4, ZNF516, MYO5A, ALAS2, FPGS, MTDH, PSG6, PRH2, KCNJ12,
AKTIP, GNS, AMH, MNS1, ANOS1, IPPK, ZFP91, PRAMEF10, RABL2A, RABL2B, PCCA, USP14, MOV10, QARS, KBTBD11, JADE3, H2AB3, CNOT2, U2AF1, TBX10, IL9, ACTA2, DMBX1, ITGB2, SCML1,
MEGF6, HINT1, PSMA1, POTEI, ZFP82, NEUROG2, TRPM7, NDP, GGA3, SPSB1, ACT, SCIN, POTEF, MTERF3, INSIG2, C4BPB, ACO2, M6PR, ANAPC4, CPAP, SAPCD2, FCSK, SKIL, CAPN10, NTN4,
TTN, WRNIP1, CD82, MAP3K1, GSTCD, DDAH2, GBA1, SLC1A4, RPS6KA1, ZNF165, EIF3E, PAK5, PSPC1, ADGRL3, CUL1, MATK, PMP22, MBD6, APBB1, POU3F3, RAD9B, NDUFA8, ELP4, KCNA3, NFATC4,
TRIB2, TRIM49, MON1A, TBXA2R, SRP54, FAM120B, TMEM132D, KRTAP24-1, GZMA, STXBP3, ABI3BP, CD244, EPGN, DDX1, MKRN1, PDE6D, SPIN1, MAGEA4, SGCE, GPRC5A, AADACL3, F10, AHSG, UEVLD, SACK1D,
KLK15, CYP26B1, RMDN2, EDF1, PLD3, CYBB, PDP1, GBP3, TNFRSF8, PRH1, PRDX1, SS18L1, APOBEC3A, TP53BP2, FGF3, RAB39B, GAA, FAXDC2, YWHAG, TLL2, VIL1, CXXC4, HLX, LIX1, ZNF91,
GTF2H1, SLC19A3, TYK2, RBBP7, OXT, FAM167A, MANF, CRNKL1, MTERF2, MYO16, GABPA, SRD5A3, HAUS8, PLPBP, GGA1, PPP2R1B, KIR2DS4, XG, ANAPC13, GUCY1B1, RGS10, DUOXA1, ALDH1A2, TRIM27, NAMPT,
ADAMTS2, ATL2, HECW1, SGK1, NTSR1, CNTN3, MIR96, NETO2, JADE2, RTRAF, CDKN3, STX18, HSPA1A, KIF18B, PDE1B, MISP, OR1E1, SPG7, NOB1, VIPR2, FEZ1, NIPA1, TMEM200C, TMEM200A, PHKB,
BAG6, B2M, SLC3A1, RSPO2, CTRB1, STK31, DSE, ABRA, RASGRP1, SSR3, HTR2C, EXTL2, STAP2, MMP21, JMY, GSTZ1, OPTC, NUP188, CYFIP1, NOTCH4, OAS1, IQUB, CD28, KIF3A, IDUA,
RABGAP1, GALT, AQP4, SLC1A3, ARPP19, KRTAP6-1, NIN, FBXW10, ZSCAN1, SAMSN1, CGB5, CGB7, ST8SIA6, GUCY1A1, FOXI1, LDHB, AJUBA, CDK5R1, MB, CALB1, FOXL1, SEMG1, TCERG1, SOX15, TMEM131,
CD27, APOA4, TXNDC5, CD209, TCP10L3, TCP10L2, ZBTB32, PMS2, PRSS50, CLCA4, INSIG1, CGB3, DDN, KCNJ11, CGB8, SLC25A3, PSEN2, USP44, LACTB, IL1RN, NPEPPS, IFNGR1, UBR1, SMTNL1, ENO1,
TNFAIP3, COPRS, CEACAM3, MKRN3, ADGRA2, SLC28A1, PRKCQ, HSD17B6, PANX1, SLC1A5, CRYGS, VPREB1, RIPK4, GRIA4, GPC2, CASS4, SLC25A20, CEP152, PLVAP, CHAT, CLCA2, CYP1A2, DLG3, CCDC88A, MALL,
TACSTD2, CACNA2D4, GMCL1, BID, LRIG3, HARS1, MRGPRD, USP11, TK1, VRK2, NRF1, FGR, APOA5, PLK3, RPS4Y1, POLR2K, CYP2A13, RND2, RBMXL1, ZNF521, ATP5F1C, CCK, KLRC1, AMELY, CYP2F1,
SNRNP27, CAMP, GPX8, PPP1R15A, UTY, NOS1, CA3, SNRNP40, SUPT7L, PPM1G, ITIH2, PDE8A, CLCA1, CFL1, AK7, DLL1, ATP11A, PHKA1, NUDC, SENP1, PRAMEF6, ENSA, KIF21A, ZNF365, PTPN2,
RHO, TRIM39-RPP21, MCF2, CRYGD, CALU, KRTAP8-1, RPTOR, SPACA5, MDK, NOAZFP, CRTAP, EVI2B, PPFIBP1, TIMM17B, SPATA21, SRR, FIGN, RAD51AP1, GDF3, AK1, STRN, ACTN4, SH2D1A, PHF7, ICOS,
NR1H4, AEBP2, SKAP2, NLRP12, ARSI, RMDN3, HOXC10, OXA1L, UBE2K, AKR1C3, MSX2, HASPIN, SCN10A, AK2, PAK4, TCOF1, PAK3, MAK16, BPIFC, AKAP7, ADAP2, KIFC1, RPRM, TIAM1, TEAD3,
LUC7L, SEPTIN5, CUEDC2, NFKB2, RNF34, SLC38A2, DHX9, CDCA2, MAPK6, POLE2, HOXC13, CNR2, FTH1, TXNDC9, KCND3, CYP2A6, KLRD1, TP53RK, NADK, PSG2, USP20, ATG4C, EPN1, MTA3, KTI12,
PIGA, PHF20, SMURF2, TXNRD2, MBD3L1, SDHAF3, KIZ, FLT1, DCLRE1C, DCXR, SIX1, CRMP1, TWIST1, TFPI2, SNHG29, CCR10, PYM1, RASGRP2, RXRB, SAP30L, PDPN, AFM, IRF3, RGS1, B3GLCT,
PRR13, KCNH6, CRK, NR2F1, TRIM45, PARS2, BRMS1, STAT2, CFH, FCRL4, ALOXE3, PTGDS, RBFOX1, NIPSNAP3B, CA6, IK, CNP, EPX, WIZ, NCOA6, NEK6, BRMS1L, JAK1, MORC3, EEF1A1P6,
ADAR, CANX, C1QBP, MX2, MPZ, UBE2S, IFT81, CDC34, RBMX, ERMAP, TRDMT1, IRX3, PXT1, SLC19A2, AVP, UCA1, F3, CHFR, PRKAR1A, BLOC1S2, SOHLH2, NT5C, TIPARP, ANKRD2, TNFRSF1B,
FKBP6, FTL, OSBPL8, SOX6, KLRC2, MGAT5B, SLC15A3, NSD1, SOD3, SLPI, MEX3C, ALX4, ZNF24, TMEM38A, DEFA1B, LYL1, TYRP1, BIN1, ECT2, GLUD1, URI1, MZF1, FAR1, SQSTM1, NF2,
E2F5, L3MBTL3, GRIA3, TRIM39, PSG1, MIR93, EIF3C, WNT9A, DGCR8, HMX1, CITED2, NTN1, MYCBP2, INSL3, MTUS1, PAX4, MRPL49, GRSF1, NTPCR, CD101, FSTL3, DEFB104B, FBXO5, CYP19A1, MAP2K4,
ATG10, GK, TUB, DPF2, PARP10, ZNF76, NRP1, TIAL1, HABP4, SERPINA4, UBE2J1, RAD54L2, CA13, ATXN7L3, DEFA1, CPZ, NPS, CDC25B, ERLIN2, RANBP9, CDR2, HMCES
